# Abnormality of the liver

Organism: Homo sapiens
Source: Human Phenotype Ontology gene annotations
Further genes annotated only to more specific terms: 1071

An abnormality of the liver.

Genes with this phenotype in their diseases (112):
- TRMU (tRNA mitochondrial 2-thiouridylase): Mitochondrial myopathy with reversible cytochrome C oxidase deficiency (ORPHA:254864, occasional)
- MTRR (5-methyltetrahydrofolate-homocysteine methyltransferase reductase): Methylcobalamin deficiency type cblE (ORPHA:2169, occasional)
- SLC6A14 (solute carrier family 6 member 14): Cystic fibrosis (ORPHA:586, occasional)
- FANCB (FA complementation group B): Fanconi anemia (ORPHA:84, occasional)
- SLC9A3 (solute carrier family 9 member A3): Cystic fibrosis (ORPHA:586, occasional)
- PEX16 (peroxisomal biogenesis factor 16): Neonatal adrenoleukodystrophy (ORPHA:44, very frequent)
- CLCA4 (chloride channel accessory 4): Cystic fibrosis (ORPHA:586, occasional)
- FAAP100 (FA core complex associated protein 100): Fanconi anemia (ORPHA:84, occasional)
- UGT1A1 (UDP glucuronosyltransferase family 1 member A1): Crigler-Najjar syndrome type 1 (ORPHA:79234, very frequent)
- LUZP1 (leucine zipper protein 1): 1p36 deletion syndrome (ORPHA:1606, occasional)
- KIT (KIT proto-oncogene, receptor tyrosine kinase): Gastrointestinal stromal tumor (ORPHA:44890, occasional)
- PEX26 (peroxisomal biogenesis factor 26): Neonatal adrenoleukodystrophy (ORPHA:44, very frequent)
- GSTM3 (glutathione S-transferase mu 3): Cystic fibrosis (ORPHA:586, occasional)
- EDNRA (endothelin receptor type A): Cystic fibrosis (ORPHA:586, occasional)
- KCNAB2 (potassium voltage-gated channel subfamily A regulatory beta subunit 2): 1p36 deletion syndrome (ORPHA:1606, occasional)
- ABCC2 (ATP binding cassette subfamily C member 2): Dubin-Johnson syndrome (ORPHA:234, very frequent)
- DYNC2LI1 (dynein cytoplasmic 2 light intermediate chain 1): Jeune syndrome (ORPHA:474, occasional)
- IFT140 (intraflagellar transport 140): Jeune syndrome (ORPHA:474, occasional)
- POLG2 (DNA polymerase gamma 2, accessory subunit): Autosomal dominant progressive external ophthalmoplegia (ORPHA:254892, very rare); progressive external ophthalmoplegia with mitochondrial DNA deletions, autosomal dominant 4 (OMIM:610131, occasional)
- SLX4 (SLX4 structure-specific endonuclease subunit): Fanconi anemia (ORPHA:84, occasional)
- CEACAM6 (CEA cell adhesion molecule 6): Cystic fibrosis (ORPHA:586, occasional)
- PEX2 (peroxisomal biogenesis factor 2): Neonatal adrenoleukodystrophy (ORPHA:44, very frequent)
- FANCF (FA complementation group F): Fanconi anemia (ORPHA:84, occasional)
- PRKCZ (protein kinase C zeta): 1p36 deletion syndrome (ORPHA:1606, occasional)
- FANCI (FA complementation group I): Fanconi anemia (ORPHA:84, occasional)
- BRCA1 (BRCA1 DNA repair associated): Fanconi anemia (ORPHA:84, occasional)
- NOD2 (nucleotide binding oligomerization domain containing 2): Blau syndrome (ORPHA:90340, occasional)
- TWNK (twinkle mtDNA helicase): Autosomal dominant progressive external ophthalmoplegia (ORPHA:254892, very rare)
- AHCY (adenosylhomocysteinase): S-adenosylhomocysteine hydrolase deficiency (ORPHA:88618, frequent)
- MYC (MYC proto-oncogene, bHLH transcription factor): Burkitt lymphoma (ORPHA:543, occasional)
- CEACAM3 (CEA cell adhesion molecule 3): Cystic fibrosis (ORPHA:586, occasional)
- TF (transferrin): atransferrinemia (OMIM:209300)
- PEX14 (peroxisomal biogenesis factor 14): Neonatal adrenoleukodystrophy (ORPHA:44, very frequent)
- SDHA (succinate dehydrogenase complex flavoprotein subunit A): Gastrointestinal stromal tumor (ORPHA:44890, occasional)
- IFT80 (intraflagellar transport 80): Jeune syndrome (ORPHA:474, occasional)
- SLC39A8 (solute carrier family 39 member 8): SLC39A8-CDG (ORPHA:468699, occasional)
- GABRD (gamma-aminobutyric acid type A receptor subunit delta): 1p36 deletion syndrome (ORPHA:1606, occasional)
- SP110 (SP110 nuclear body protein): hepatic veno-occlusive disease-immunodeficiency syndrome (OMIM:235550)
- BRCA2 (BRCA2 DNA repair associated): Fanconi anemia (ORPHA:84, occasional)
- POLG (DNA polymerase gamma, catalytic subunit): Autosomal dominant progressive external ophthalmoplegia (ORPHA:254892, very rare)
- RERE (arginine-glutamic acid dipeptide repeats): 1p36 deletion syndrome (ORPHA:1606, occasional)
- MAD2L2 (mitotic arrest deficient 2 like 2): Fanconi anemia (ORPHA:84, occasional)
- PEX12 (peroxisomal biogenesis factor 12): Neonatal adrenoleukodystrophy (ORPHA:44, very frequent)
- FANCL (FA complementation group L): Fanconi anemia (ORPHA:84, occasional)
- RFWD3 (ring finger and WD repeat domain 3): Fanconi anemia (ORPHA:84, occasional)
- CEP120 (centrosomal protein 120): Jeune syndrome (ORPHA:474, occasional)
- SLC11A1 (solute carrier family 11 member 1): Cystic fibrosis (ORPHA:586, occasional)
- HBB (hemoglobin subunit beta): Beta-thalassemia intermedia (ORPHA:231222, occasional)
- SLC30A10 (solute carrier family 30 member 10): Cirrhosis-dystonia-polycythemia-hypermanganesemia syndrome (ORPHA:309854, frequent)
- FANCD2 (FA complementation group D2): Fanconi anemia (ORPHA:84, occasional)
- KIAA0753 (KIAA0753): Jeune syndrome (ORPHA:474, occasional)
- GCLC (glutamate-cysteine ligase catalytic subunit): Cystic fibrosis (ORPHA:586, occasional)
- EIF2AK3 (eukaryotic translation initiation factor 2 alpha kinase 3): Wolcott-Rallison syndrome (ORPHA:1667, very frequent)
- UBE4B (ubiquitination factor E4B): 1p36 deletion syndrome (ORPHA:1606, occasional)
- IFT172 (intraflagellar transport 172): Jeune syndrome (ORPHA:474, occasional)
- CASZ1 (castor zinc finger 1): 1p36 deletion syndrome (ORPHA:1606, occasional)
- NEUROG3 (neurogenin 3): congenital malabsorptive diarrhea 4 (OMIM:610370, 1/1)
- HSPG2 (heparan sulfate proteoglycan 2): 1p36 deletion syndrome (ORPHA:1606, occasional)
- STX1A (syntaxin 1A): Cystic fibrosis (ORPHA:586, occasional)
- DYNC2I2 (dynein 2 intermediate chain 2): Jeune syndrome (ORPHA:474, occasional)
- PEX1 (peroxisomal biogenesis factor 1): Neonatal adrenoleukodystrophy (ORPHA:44, very frequent)
- FANCA (FA complementation group A): Fanconi anemia (ORPHA:84, occasional)
- ERCC4 (ERCC excision repair 4, endonuclease catalytic subunit): Fanconi anemia (ORPHA:84, occasional)
- PDGFRA (platelet derived growth factor receptor alpha): Gastrointestinal stromal tumor (ORPHA:44890, occasional)
- CFTR (CF transmembrane conductance regulator): Cystic fibrosis (ORPHA:586, occasional)
- PALB2 (partner and localizer of BRCA2): Fanconi anemia (ORPHA:84, occasional)
- MMP23B (matrix metallopeptidase 23B): 1p36 deletion syndrome (ORPHA:1606, occasional)
- HMOX1 (heme oxygenase 1): Cystic fibrosis (ORPHA:586, occasional)
- TGFB1 (transforming growth factor beta 1): Cystic fibrosis (ORPHA:586, occasional)
- SKI (SKI proto-oncogene): 1p36 deletion syndrome (ORPHA:1606, occasional)
- FANCG (FA complementation group G): Fanconi anemia (ORPHA:84, occasional)
- PEX13 (peroxisomal biogenesis factor 13): Neonatal adrenoleukodystrophy (ORPHA:44, very frequent)
- PEX5 (peroxisomal biogenesis factor 5): Neonatal adrenoleukodystrophy (ORPHA:44, very frequent)
- PEX3 (peroxisomal biogenesis factor 3): Neonatal adrenoleukodystrophy (ORPHA:44, very frequent)
- SDHC (succinate dehydrogenase complex subunit C): Gastrointestinal stromal tumor (ORPHA:44890, occasional)
- BRIP1 (BRCA1 interacting DNA helicase 1): Fanconi anemia (ORPHA:84, occasional)
- TTC21B (tetratricopeptide repeat domain 21B): Jeune syndrome (ORPHA:474, occasional)
- SKIC3 (SKI3 subunit of superkiller complex): Trichohepatoenteric syndrome (ORPHA:84064, frequent)
- MT-TE (mitochondrially encoded tRNA glutamic acid): Mitochondrial myopathy with reversible cytochrome C oxidase deficiency (ORPHA:254864, occasional)
- PEX6 (peroxisomal biogenesis factor 6): Neonatal adrenoleukodystrophy (ORPHA:44, very frequent)
- DYNC2I1 (dynein 2 intermediate chain 1): Jeune syndrome (ORPHA:474, occasional)
- ALG6 (ALG6 alpha-1,3-glucosyltransferase): ALG6-CDG (ORPHA:79320, occasional)
- XRCC2 (X-ray repair cross complementing 2): Fanconi anemia (ORPHA:84, occasional)
- HFE (homeostatic iron regulator): Cystic fibrosis (ORPHA:586, occasional)
- PEX19 (peroxisomal biogenesis factor 19): Neonatal adrenoleukodystrophy (ORPHA:44, very frequent)
- SPEN (spen family transcriptional repressor): 1p36 deletion syndrome (ORPHA:1606, occasional)
- PPOX (protoporphyrinogen oxidase): Variegate porphyria (ORPHA:79473, very rare)
- SLC26A9 (solute carrier family 26 member 9): Cystic fibrosis (ORPHA:586, occasional)
- RAD51 (RAD51 recombinase): Fanconi anemia (ORPHA:84, occasional)
- PEX11B (peroxisomal biogenesis factor 11 beta): Neonatal adrenoleukodystrophy (ORPHA:44, very frequent)
- RAD51C (RAD51 paralog C): Fanconi anemia (ORPHA:84, occasional)
- MAN2B2 (mannosidase alpha class 2B member 2): Congenital disorder of glycosylation, type 1EE (OMIM:621140, 1/1)
- FANCC (FA complementation group C): Fanconi anemia (ORPHA:84, occasional)
- KCNN4 (potassium calcium-activated channel subfamily N member 4): Cystic fibrosis (ORPHA:586, occasional)
- MIF (macrophage migration inhibitory factor): Cystic fibrosis (ORPHA:586, occasional)
- TMEM67 (transmembrane protein 67): RHYNS syndrome (ORPHA:140976, very frequent)
- SLC25A4 (solute carrier family 25 member 4): Autosomal dominant progressive external ophthalmoplegia (ORPHA:254892, very rare)
- PRDM16 (PR/SET domain 16): 1p36 deletion syndrome (ORPHA:1606, occasional)
- BCHE (butyrylcholinesterase): Hereditary butyrylcholinesterase deficiency (ORPHA:132, very rare)
- SKIC2 (SKI2 subunit of superkiller complex): Trichohepatoenteric syndrome (ORPHA:84064, frequent)
- RRM2B (ribonucleotide reductase regulatory TP53 inducible subunit M2B): Autosomal dominant progressive external ophthalmoplegia (ORPHA:254892, very rare)
- SERPINA1 (serpin family A member 1): Cystic fibrosis (ORPHA:586, occasional)
- PEX10 (peroxisomal biogenesis factor 10): Neonatal adrenoleukodystrophy (ORPHA:44, very frequent)
- FANCE (FA complementation group E): Fanconi anemia (ORPHA:84, occasional)
- PDPN (podoplanin): 1p36 deletion syndrome (ORPHA:1606, occasional)
- DCTN4 (dynactin subunit 4): Cystic fibrosis (ORPHA:586, occasional)
- DYNC2H1 (dynein cytoplasmic 2 heavy chain 1): Jeune syndrome (ORPHA:474, occasional)
- WDR19 (WD repeat domain 19): Jeune syndrome (ORPHA:474, occasional)
- SDHB (succinate dehydrogenase complex iron sulfur subunit B): Gastrointestinal stromal tumor (ORPHA:44890, occasional)
- HSD17B10 (hydroxysteroid 17-beta dehydrogenase 10): HSD10 disease, neonatal type (ORPHA:391457, occasional)
- UBE2T (ubiquitin conjugating enzyme E2 T): Fanconi anemia (ORPHA:84, occasional)
- FANCM (FA complementation group M): Fanconi anemia (ORPHA:84, occasional)

Genes in whose patients this phenotype was looked for and not seen (1):
- AMACR : alpha-methylacyl-CoA racemase deficiency (OMIM:614307, 0/2)

Identifier: HP:0001392
Synonyms: Abnormal liver; Liver abnormality
Parent terms: is a Abnormality of the abdominal organs
Child terms with annotated genes: Neoplasm of the liver (145); Abnormality of the biliary system (440); Abnormal liver physiology (28); Abnormal liver morphology (950)
